PD090970
Homo sapiens, Probes & Drugs

Targets (4):
- DRD1 (dopamine receptor D1): biochemical pActivity 5.42
- DRD2 (dopamine receptor D2): cellular pActivity 6.55
- DRD3 (dopamine receptor D3): cellular pActivity 8.36
- DRD4 (dopamine receptor D4): cellular pActivity 7.16
